ribosylnicotinamide kinase activity
Danio rerio, Gene Ontology annotations

Catalysis of the reaction: beta-nicotinamide D-riboside + ATP = beta-nicotinamide D-ribonucleotide + ADP + H+.

Identifier: GO:0050262
Synonyms: nicotinamide riboside kinase activity
Parent terms: is a kinase activity; is a phosphotransferase activity, alcohol group as acceptor
Aspect: molecular function
Evidence codes: IBA biological aspect of ancestor; IEA electronic annotation

Genes annotated directly (1):
- nmrk2 (nicotinamide riboside kinase 2): enables, IEA; IBA
